positive regulation of CD8-positive, alpha-beta T cell extravasation
Mus musculus, Gene Ontology annotations

Any process that activates or increases the frequency, rate or extent of CD8-positive, alpha-beta T cell extravasation.

Identifier: GO:2000451
Parent terms: is a positive regulation of T cell extravasation; is a regulation of CD8-positive, alpha-beta T cell extravasation
Regulates: positively regulates CD8-positive, alpha-beta T cell extravasation
Child terms with annotated genes: positive regulation of CD8-positive, alpha-beta cytotoxic T cell extravasation (1)
Aspect: biological process
Evidence codes: IMP mutant phenotype

Genes annotated directly (1):
- Ccr2 (C-C motif chemokine receptor 2): involved in, IMP PMID:14662900

Further genes annotated to more specific terms (1):
- Fadd (Fas associated via death domain)
